Organism: Homo sapiens
Source: Enrichr library ClinVar 2025
Set type: genes associated with a disease
Resource: https://www.ncbi.nlm.nih.gov/clinvar/

Genes (12):
EDA, EDAR, EDARADD, HOXC13, KDF1, KREMEN1, KRT74, KRT85, RANBP2, RHOA, TSPEAR, WNT10A

Gene list: ECTODERMAL DYSPLASIA
